Gene list: gcn2
Species: Homo sapiens
Database: Harmonizome dataset GeneRIF Biological Term Annotations
Set type: biological term
Association: gene-biological term associations from literature-supported statements describing functions of genes
Measurement: association by literature curation

Genes (13):
ATF4 DNAJC3 EIF2A EIF2AK2 EIF2AK3 EIF2AK4 EIF2S1 IDO1 IMPACT NCK1 PRKAB1 PSEN1 TP53
